Phenotype: associative learning variant
Species: Caenorhabditis elegans
Database: WormBase phenotype annotations
Description: Variations in the behavioral plasticity induced by the integration of two sensory signals compared to control. In C. elegans animals exhibit enhancement of butanone chemotaxis by preexposure to butanone and food.
Identifier: WBPhenotype:0001780
Parent terms: is a behavior phenotype; is a organism environmental stimulus response variant
Child terms with annotated genes: temperature learning variant (4); gustatory learning abnormal (2)

Genes whose perturbation gives this phenotype (28):
- acr-15 (Acetylcholine receptor subunit alpha-type acr-15): (allele) WBPaper00041959
- acr-5 (Acetylcholine receptor subunit alpha-type acr-5): (allele) WBPaper00041959
- asic-1 (Degenerin-like protein asic-1): (allele) WBPaper00032385; (RNAi) WBPaper00032385
- bbs-1 (BBSome complex member BBS1): (allele) WBPaper00029060
- bbs-8 (Tetratricopeptide repeat protein 8): (allele) WBPaper00029060
- casy-1 (Calsyntenin C-terminal domain-containing protein;Secreted calsyntenin-1): (allele) WBPaper00031647; (allele) WBPaper00032995
- cey-1 (CSD domain-containing protein): (allele) WBPaper00067390
- cmk-1 (Calcium/calmodulin-dependent protein kinase type 1): (allele) WBPaper00054690
- cng-1 (Cyclic nucleotide-binding domain-containing protein): (allele) WBPaper00055533
- cng-3 (Cyclic nucleotide-binding domain-containing protein): (allele) WBPaper00055533
- daf-11 (Receptor-type guanylate cyclase daf-11;guanylate cyclase): (allele) WBPaper00029060
- daf-2 (Insulin-like receptor subunit beta;Protein kinase domain-containing protein;receptor protein-tyrosine kinase): (RNAi) WBPaper00027771
- gcy-28 (Receptor-type guanylate cyclase gcy-28): (allele) WBPaper00032215; (allele) WBPaper00055533
- glr-1 (Glutamate receptor 1): (allele) WBPaper00032995
- goa-1 (Guanine nucleotide-binding protein G(o) subunit alpha): (allele) WBPaper00054194
- K01A6.18 (ncRNA): (allele) WBPaper00034656
- let-60 (Ras protein let-60): (RNAi) WBPaper00045517
- magi-1 (Guanylate kinase;Membrane-associated guanylate kinase, WW and PDZ domain-containing protein 2;PDZ domain-containing protein): (allele) WBPaper00034656
- mpk-1 (Mitogen-activated protein kinase mpk-1): (RNAi) WBPaper00045517
- olrn-1 (G_PROTEIN_RECEP_F1_2 domain-containing protein): (allele) WBPaper00029060
- osm-12 (BBSome complex member bbs-7): (allele) WBPaper00029060
- pdf-1 (Pigment dispersing factor homolog pdf-1): (allele) WBPaper00067492
- pdfr-1 (Calcitonin receptor-like protein 1): (allele) WBPaper00067492
- slo-1 (BK channel;Calcium-activated potassium channel slo-1): (allele) WBPaper00046360
- tax-6 (Serine/threonine-protein phosphatase 2B catalytic subunit): (allele) WBPaper00028485
- unc-73 (CRAL-TRIO domain-containing protein;DH domain-containing protein;Rho guanine nucleotide exchange factor 26;Triple functional domain protein): (allele) WBPaper00054194
- Y105E8A.47 (ncRNA): (allele) WBPaper00029060
- Y105E8A.49 (ncRNA): (allele) WBPaper00029060

Further genes annotated to more specific terms (4):
- capa-1 (LYMARV-amide)
- nmur-1 (G-protein coupled receptors family 1 profile domain-containing protein)
- slo-2 (RCK N-terminal domain-containing protein)
- hda-4 (Histone deacetylase 4)
